Relations of Homo sapiens SF3A1 in curated interaction databases, through Pathway Commons

SF3A1 interacts with AAR2 (BioGRID) [PMID 28515276]; ABCE1 (BioGRID) [PMID 25659154]; ACIN1 (BioGRID) [PMID 22939629, 35271311]; ACTC1 (BioGRID) [PMID 30890647]; ACTL6A (BioGRID) [PMID 26186194]; ACTR1A (BioGRID) [PMID 26344197]; ADARB1 (BioGRID) [PMID 32433965]; ALDH18A1 (BioGRID) [PMID 24981860]; ALYREF (BioGRID) [PMID 35271311]; ANAPC10 (HPRD) [PMID 15456888, 16055720]; ANLN (BioGRID) [PMID 31586073]; ANXA5 (IntAct/BioGRID) [PMID 27173435]; APBB1 (BioGRID/HPRD) [PMID 16055720]; AQR (BioGRID) [PMID 35271311]; ARF6 (IntAct) [PMID 17353931]; ARHGAP11A (BioGRID) [PMID 32203420]; ARHGAP20 (BioGRID) [PMID 32203420]; ARHGEF16 (IntAct/BioGRID) [PMID 32203420]; ARID1A (HPRD) [PMID 16055720]; ASXL1 (BioGRID) [PMID 36180891]; ASXL2 (BioGRID) [PMID 36180891]; ASXL3 (BioGRID) [PMID 36180891]; ATF1 (BioGRID) [PMID 25192599, 29884807, 35271311]; ATG12 (IntAct/BioGRID) [PMID 17353931]; BAG1 (BioGRID) [PMID 33961781].
SF3A1 interacts with BAG2 (BioGRID) [PMID 33961781]; BAP1 (BioGRID) [PMID 35446349]; BCAS2 (BioGRID) [PMID 35271311]; BCLAF1 (BioGRID) [PMID 35271311]; BIRC3 (BioGRID) [PMID 30948266]; BRCA1 (BioGRID) [PMID 26831064]; BRCC3 (BioGRID) [PMID 22863883]; BRD4 (BioGRID) [PMID 35987950]; CALML3 (IntAct/BioGRID) [PMID 28514442]; CAND1 (IntAct/BioGRID) [PMID 21145461]; CCAR1 (BioGRID) [PMID 35271311]; CCDC12 (BioGRID) [PMID 35271311]; CCDC6 (BioGRID) [PMID 22863883]; CCDC97 (IntAct/BioGRID) [PMID 28514442, 33961781, 35271311]; CCNF (BioGRID) [PMID 33729478, 36114006]; CCT2 (HPRD) [PMID 16055720]; CCT4 (HPRD) [PMID 16055720]; CCT7 (HPRD) [PMID 16055720]; CD2BP2 (BioGRID) [PMID 28561026, 35271311]; CDC40 (BioGRID) [PMID 35271311]; CDC5L (IntAct/BioGRID) [PMID 11101529, 20467437, 35271311]; CDK9 (BioGRID) [PMID 26209609]; CENPM (BioGRID) [PMID 33961781]; CFTR (IntAct) [PMID 36012204]; CHD3 (BioGRID) [PMID 28977666].
SF3A1 interacts with CHD4 (BioGRID) [PMID 28977666]; CHERP (BioGRID/HPRD) [PMID 12234937, 24981860, 35831314]; CHM (IntAct) [PMID 19615732]; CHMP4C (BioGRID) [PMID 31586073]; CHTOP (BioGRID) [PMID 35271311]; CIC (BioGRID) [PMID 29844126]; CIT (BioGRID) [PMID 31586073]; COIL (BioGRID) [PMID 35271311]; CRNKL1 (BioGRID) [PMID 35271311, 35831314]; CSNK2A1 (IntAct/BioGRID) [PMID 22113938, 36736316]; CSNK2A2 (BioGRID) [PMID 36736316]; CSNK2A3 (BioGRID) [PMID 36736316]; CST6 (IntAct/BioGRID) [PMID 28514442]; CTNNBL1 (BioGRID) [PMID 35271311, 35831314]; CTSH (IntAct/BioGRID) [PMID 28514442]; CUL3 (IntAct/BioGRID) [PMID 21145461]; CUL7 (BioGRID) [PMID 24711643]; CWC15 (BioGRID) [PMID 35271311, 35831314]; CYLD (BioGRID) [PMID 27591049]; CYP1A1 (IntAct/BioGRID) [PMID 26186194, 28514442]; DDRGK1 (BioGRID) [PMID 32807901]; DDX17 (BioGRID) [PMID 22939629]; DDX23 (BioGRID) [PMID 35271311]; DDX39A (BioGRID) [PMID 35271311]; DDX39B (BioGRID) [PMID 27684187, 35271311, 35831314].
SF3A1 interacts with DDX41 (IntAct) [PMID 25920683]; DDX42 (IntAct/BioGRID) [PMID 22365833, 35271311]; DDX46 (BioGRID) [PMID 26344197, 35831314]; DDX5 (BioGRID) [PMID 22939629, 35271311]; DHX15 (IntAct/BioGRID/HPRD) [PMID 12234937, 22939629, 24304693, 29021621, 35271311, 35831314]; DNAJC8 (BioGRID/HPRD) [PMID 12234937, 33957083, 33961781, 35271311, 35831314]; DOCK8 (BioGRID) [PMID 32203420]; DOT1L (BioGRID) [PMID 35850772]; DUSP4 (IntAct/BioGRID) [PMID 31980649]; DYNC1H1 (BioGRID) [PMID 22939629]; EED (BioGRID) [PMID 24457600]; EFTUD2 (BioGRID) [PMID 28515276, 35271311]; EIF4A3 (IntAct/BioGRID) [PMID 23084401, 35271311]; EIF4G1 (BioGRID) [PMID 26344197]; EMC1 (BioGRID) [PMID 27342126]; EMC2 (IntAct/BioGRID) [PMID 26496610]; ENO1 (BioGRID) [PMID 22658674]; EP300 (BioGRID) [PMID 30110629, 33742100]; EPB41 (BioGRID) [PMID 26344197]; ERH (BioGRID) [PMID 35271311]; ERP44 (BioGRID) [PMID 24981860]; ESR2 (IntAct/BioGRID) [PMID 21182203, 29509190]; EXOSC5 (BioGRID) [PMID 35831314]; FAM111A (IntAct/BioGRID) [PMID 30021884]; FANCD2 (BioGRID) [PMID 31180492].
SF3A1 interacts with FGB (IntAct/BioGRID) [PMID 28514442, 33961781]; FHL1 (BioGRID) [PMID 24981860]; FNBP1 (BioGRID) [PMID 26344197]; FNBP1L (BioGRID) [PMID 26344197]; FOXQ1 (IntAct/BioGRID) [PMID 25609649]; FSCN1 (BioGRID) [PMID 31298480]; FUS (BioGRID) [PMID 25192599, 29884807, 35271311]; FZR1 (BioGRID) [PMID 33306668]; GABARAP (IntAct) [PMID 20562859]; GABARAPL1 (IntAct) [PMID 20562859]; GAPVD1 (BioGRID) [PMID 22863883]; GAS7 (IntAct/BioGRID/HPRD) [PMID 16055720]; GATA4 (BioGRID) [PMID 35182466]; GEMIN5 (BioGRID) [PMID 35271311]; GM2A (IntAct/BioGRID) [PMID 28514442, 33961781]; GPATCH11 (BioGRID) [PMID 35271311]; GPC1 (BioGRID) [PMID 27576135]; GSK3A (BioGRID) [PMID 27684187]; GSK3B (IntAct) [PMID 17353931]; GTF2E2 (IntAct/BioGRID) [PMID 28514442]; GTF2F1 (BioGRID) [PMID 26344197]; H3C1 (BioGRID) [PMID 26527279]; H3C10 (BioGRID) [PMID 26527279]; H3C11 (BioGRID) [PMID 26527279]; H3C12 (BioGRID) [PMID 26527279].
SF3A1 interacts with H3C2 (BioGRID) [PMID 26527279]; H3C3 (BioGRID) [PMID 26527279]; H3C4 (BioGRID) [PMID 26527279]; H3C6 (BioGRID) [PMID 26527279]; H3C7 (BioGRID) [PMID 26527279]; H3C8 (BioGRID) [PMID 26527279]; H4C1 (BioGRID) [PMID 30804502]; H4C11 (BioGRID) [PMID 30804502]; H4C12 (BioGRID) [PMID 30804502]; H4C13 (BioGRID) [PMID 30804502]; H4C14 (BioGRID) [PMID 30804502]; H4C15 (BioGRID) [PMID 30804502]; H4C16 (BioGRID) [PMID 30804502]; H4C2 (BioGRID) [PMID 30804502]; H4C3 (BioGRID) [PMID 30804502]; H4C4 (BioGRID) [PMID 30804502]; H4C5 (BioGRID) [PMID 30804502]; H4C6 (BioGRID) [PMID 30804502]; H4C8 (BioGRID) [PMID 30804502]; H4C9 (BioGRID) [PMID 30804502]; HAPSTR1 (BioGRID) [PMID 35776542]; HBS1L (HPRD) [PMID 12234937]; HDAC1 (BioGRID) [PMID 22863883]; HDAC11 (IntAct/BioGRID) [PMID 23752268]; HDAC3 (HPRD) [PMID 11013263].
SF3A1 interacts with HDAC5 (BioGRID) [PMID 21081666]; HDAC6 (IntAct/BioGRID) [PMID 23752268]; HDLBP (BioGRID) [PMID 36244648]; HEXIM1 (BioGRID) [PMID 29845934]; HMG20B (BioGRID) [PMID 35831314]; HNRNPA0 (BioGRID) [PMID 35271311]; HNRNPA1 (BioGRID) [PMID 35831314]; HNRNPA2B1 (BioGRID) [PMID 35831314]; HNRNPA3 (BioGRID) [PMID 35271311]; HNRNPC (BioGRID) [PMID 22939629, 35271311, 35831314]; HNRNPDL (BioGRID) [PMID 35271311]; HNRNPK (BioGRID) [PMID 22939629]; HNRNPL (BioGRID) [PMID 35271311]; HNRNPM (BioGRID) [PMID 22939629, 35831314]; HNRNPR (BioGRID) [PMID 22863883, 22939629]; HNRNPU (BioGRID) [PMID 22939629, 35271311]; HOOK1 (BioGRID) [PMID 35831314]; HSPA1A (BioGRID) [PMID 32687490]; HSPA1B (BioGRID) [PMID 32687490]; HSPA2 (BioGRID) [PMID 33961781]; HSPA7 (BioGRID) [PMID 32687490]; HSPA8 (IntAct/BioGRID) [PMID 27684187, 28514442, 32687490, 33961781, 35271311]; HSPD1 (BioGRID/HPRD) [PMID 12234937, 35831314]; HTATSF1 (BioGRID) [PMID 35271311]; HUWE1 (BioGRID) [PMID 25147182].
SF3A1 interacts with IDH2 (BioGRID) [PMID 24981860]; IFI16 (BioGRID) [PMID 31665637]; IFITM3 (HPRD) [PMID 11500380, 12234937, 16055720]; IKBKE (IntAct) [PMID 17353931]; IL7R (BioGRID) [PMID 23151878]; ILK (IntAct) [PMID 17353931]; ISY1 (BioGRID) [PMID 26344197, 35271311]; ITCH (HPRD) [PMID 16055720]; JUN (IntAct) [PMID 25609649]; KAT6A (BioGRID) [PMID 36180891]; KDM4C (IntAct/BioGRID) [PMID 24981860]; KDM4D (IntAct/BioGRID) [PMID 24981860]; KIF14 (BioGRID) [PMID 31586073]; L1TD1 (IntAct) [PMID 25702638]; LARP7 (BioGRID) [PMID 26725010, 29845934]; LRRK2 (IntAct/BioGRID) [PMID 31046837]; LSM2 (BioGRID) [PMID 35271311]; LSM4 (BioGRID) [PMID 35271311]; LSM6 (BioGRID) [PMID 35271311]; LSM7 (BioGRID) [PMID 35271311]; LUC7L2 (BioGRID) [PMID 26186194]; LYN (IntAct/BioGRID) [PMID 31980649]; MAD2L1 (BioGRID) [PMID 33961781]; MAGOH (IntAct/BioGRID) [PMID 23084401, 35271311]; MALAT1 (BioGRID) [PMID 28973437].
SF3A1 interacts with MAP1LC3A (IntAct) [PMID 20562859]; MAP1LC3C (IntAct/BioGRID) [PMID 20562859]; MAPT (IntAct) [PMID 26269332, 35063084]; MAX (BIND) [PMID 12808131]; MCM2 (IntAct/BioGRID) [PMID 27173435]; MCM4 (IntAct/BioGRID) [PMID 22939629, 26344197, 27173435]; MCM5 (BioGRID) [PMID 24981860, 26344197]; MCM6 (IntAct/BioGRID) [PMID 22939629, 27173435]; MCM7 (BioGRID) [PMID 22939629]; MDC1 (BioGRID) [PMID 22990118]; MEN1 (BioGRID) [PMID 35850772]; MFAP1 (BioGRID) [PMID 35271311]; MIR106A (BioGRID) [PMID 28431233]; MIR106B (BioGRID) [PMID 28431233]; MIR107 (BioGRID) [PMID 28431233]; MIR10B (BioGRID) [PMID 28431233]; MIR122 (BioGRID) [PMID 28431233]; MIR128-2 (BioGRID) [PMID 28431233]; MIR138-2 (BioGRID) [PMID 28431233]; MIR141 (BioGRID) [PMID 28431233]; MIR145 (BioGRID) [PMID 28431233]; MIR155 (BioGRID) [PMID 28431233]; MIR15A (BioGRID) [PMID 28431233]; MIR15B (BioGRID) [PMID 28431233]; MIR18A (BioGRID) [PMID 28431233].
SF3A1 interacts with MIR18B (BioGRID) [PMID 28431233]; MIR199A2 (BioGRID) [PMID 28431233]; MIR19B1 (BioGRID) [PMID 28431233]; MIR19B2 (BioGRID) [PMID 28431233]; MIR200B (BioGRID) [PMID 28431233]; MIR200C (BioGRID) [PMID 28431233]; MIR20B (BioGRID) [PMID 28431233]; MIR214 (BioGRID) [PMID 28431233]; MIR221 (BioGRID) [PMID 28431233]; MIR25 (BioGRID) [PMID 28431233]; MIR29B2 (BioGRID) [PMID 28431233]; MIR29C (BioGRID) [PMID 28431233]; MIR31 (BioGRID) [PMID 28431233]; MIR34A (BioGRID) [PMID 28431233]; MIR34B (BioGRID) [PMID 28431233]; MIR363 (BioGRID) [PMID 28431233]; MIR451A (BioGRID) [PMID 28431233]; MIR7-3 (BioGRID) [PMID 28431233]; MIR92A2 (BioGRID) [PMID 28431233]; MIRLET7A1 (BioGRID) [PMID 28431233]; MIRLET7A2 (BioGRID) [PMID 28431233]; MIRLET7B (BioGRID) [PMID 28431233]; MIRLET7C (BioGRID) [PMID 28431233]; MIRLET7D (BioGRID) [PMID 28431233]; MIRLET7E (BioGRID) [PMID 28431233].
SF3A1 interacts with MIRLET7F2 (BioGRID) [PMID 28431233]; MIRLET7G (BioGRID) [PMID 28431233]; MIRLET7I (BioGRID) [PMID 28431233]; MOV10 (BioGRID) [PMID 22658674]; MRPL22 (IntAct/BioGRID) [PMID 30021884]; MRPL42 (BioGRID) [PMID 33961781]; MSX2 (BioGRID) [PMID 35356984]; MTREX (BioGRID) [PMID 22939629]; MYC (BioGRID) [PMID 35013218, 36424410]; MYCN (BioGRID) [PMID 35013218]; N4BP2L2 (BioGRID) [PMID 35271311]; NAA40 (BioGRID) [PMID 33916271]; NCBP1 (IntAct/BioGRID) [PMID 32960270, 35271311]; NCBP2 (BioGRID) [PMID 35271311]; NCBP3 (BioGRID) [PMID 35271311]; NCOR1 (IntAct/BioGRID/HPRD) [PMID 11013263, 35831314]; NKAPD1 (IntAct/BioGRID) [PMID 28514442, 33961781]; NR2C2 (BioGRID) [PMID 30463901]; NR3C1 (BioGRID) [PMID 22863883]; NRG1 (HPRD) [PMID 12234937]; NSRP1 (BioGRID) [PMID 35271311]; NTRK1 (BioGRID) [PMID 25921289]; NUDCD2 (BioGRID) [PMID 32665550]; NUP133 (BioGRID) [PMID 35831314]; NUP42 (BioGRID) [PMID 33961781].
SF3A1 interacts with NXF1 (BioGRID) [PMID 22658674]; OBSL1 (BioGRID) [PMID 24711643]; OCRL (BioGRID) [PMID 32203420]; ODF2 (IntAct) [PMID 35709258]; P4HA1 (BioGRID) [PMID 35271311]; PA2G4 (IntAct/BioGRID) [PMID 27173435]; PABPC1 (BioGRID) [PMID 26344197]; PABPN1 (BioGRID) [PMID 35271311]; PARP1 (BioGRID) [PMID 35013556]; PATL1 (BioGRID) [PMID 22939629]; PAXBP1 (BioGRID) [PMID 35271311]; PCNP (BioGRID) [PMID 35271311]; PHF5A (IntAct/BioGRID/HPRD) [PMID 12234937, 24981860, 33961781, 35831314]; PIH1D1 (BioGRID) [PMID 28515276]; PINK1 (BioGRID) [PMID 31300519]; PLEKHA4 (BioGRID) [PMID 31091453]; PLEKHG4 (IntAct/BioGRID) [PMID 32203420]; PLEKHG7 (IntAct/BioGRID) [PMID 32203420]; PLRG1 (BioGRID) [PMID 22939629, 26344197, 35271311]; PNN (BioGRID) [PMID 35271311]; POLR3G (BioGRID) [PMID 35271311]; PPIE (IntAct/DIP/BioGRID) [PMID 25599396, 27684187]; PPIH (BioGRID) [PMID 35271311]; PPIL1 (BioGRID) [PMID 35271311]; PPP1R8 (BioGRID) [PMID 35271311].
SF3A1 interacts with PPP4R2 (IntAct/BioGRID) [PMID 22863883, 28330616]; PPP4R3A (BioGRID) [PMID 22863883]; PPWD1 (BioGRID) [PMID 35271311]; PQBP1 (BioGRID) [PMID 35271311]; PRC1 (BioGRID) [PMID 31586073]; PRKAB1 (IntAct) [PMID 17353931]; PRKN (BioGRID) [PMID 35256949, 35509820, 35987950]; PRMT1 (BioGRID) [PMID 34728620]; PRP4K (BioGRID) [PMID 35271311]; PRPF19 (BioGRID) [PMID 22939629, 26344197, 35271311]; PRPF3 (BioGRID) [PMID 22939629, 35271311]; PRPF31 (BioGRID) [PMID 22939629, 35271311]; PRPF4 (BioGRID) [PMID 26344197, 35271311]; PRPF40A (IntAct/BioGRID/HPRD) [PMID 16055720, 22365833, 35271311]; PRPF6 (BioGRID) [PMID 26344197, 35271311]; PRPF8 (BioGRID) [PMID 22939629, 26344197, 28515276, 34079125, 35271311]; PRPS2 (BioGRID) [PMID 33961781]; PSMA5 (BioGRID) [PMID 22939629]; PSMA6 (BioGRID) [PMID 22939629]; PSMB1 (BioGRID) [PMID 22939629]; PSMB3 (BioGRID) [PMID 22939629]; PSMC1 (BioGRID) [PMID 22939629]; PSMD1 (BioGRID) [PMID 22939629]; PSMD7 (BioGRID) [PMID 22939629]; PTBP3 (IntAct) [PMID 22575643].
SF3A1 interacts with PTPN12 (IntAct/BioGRID) [PMID 31980649]; PUF60 (BioGRID) [PMID 33961781, 35831314]; QPRT (IntAct/BioGRID) [PMID 26186194, 28514442, 33961781]; RAB3IP (BioGRID) [PMID 35271311]; RAE1 (BioGRID) [PMID 19615732]; RAF1 (BioGRID) [PMID 36244648]; RALY (BioGRID) [PMID 35271311]; RALYL (BioGRID) [PMID 26186194]; RAPGEF3 (HPRD) [PMID 8022796, 11500380, 16055720]; RBBP6 (BioGRID) [PMID 35271311]; RBFOX2 (IntAct/BioGRID) [PMID 22365833]; RBM10 (IntAct/BioGRID) [PMID 22365833]; RBM12B (BioGRID) [PMID 22939629]; RBM14 (BioGRID) [PMID 22939629]; RBM17 (IntAct/BioGRID/HPRD) [PMID 12234937, 24981860, 28514442, 33961781, 35271311, 35831314]; RBM22 (BioGRID) [PMID 35271311]; RBM25 (BioGRID) [PMID 35271311]; RBM39 (BioGRID) [PMID 28302793, 35271311]; RBM7 (BioGRID) [PMID 26186194]; RBM8A (BioGRID) [PMID 35271311]; RBMX (BioGRID) [PMID 22939629]; RCHY1 (BioGRID) [PMID 34091597]; RECQL4 (BioGRID) [PMID 29229926]; RICTOR (BioGRID) [PMID 35973513]; RNF2 (BioGRID) [PMID 24457600].
SF3A1 interacts with RNPS1 (BioGRID) [PMID 35271311]; RPA1 (BioGRID) [PMID 24332808]; RPA2 (BioGRID) [PMID 24332808]; RPA3 (BioGRID) [PMID 24332808]; RPL35A (BioGRID) [PMID 33961781]; SAP18 (BioGRID) [PMID 35271311]; SART1 (BioGRID) [PMID 22939629, 26344197, 35271311]; SCARNA22 (BioGRID) [PMID 22751105]; SERPINB5 (BioGRID) [PMID 26186194]; SETD2 (BioGRID) [PMID 35271311]; SF1 (IntAct/BioGRID) [PMID 22365833, 26420826, 35831314]; SF3A2 (BIND/IntAct/BioGRID/HPRD) [PMID 11500380, 11533230, 12234937, 16055720, 17332742, 22365833 and 6 more]; SF3A3 (BIND/IntAct/DIP/BioGRID) [PMID 8022796, 11533230, 17098193, 22365833, 22939629, 24981860 and 6 more]; SF3B1 (BioGRID/HPRD) [PMID 12234937, 16055720, 22939629, 24981860, 26344197, 35271311 and 1 more]; SF3B2 (BioGRID) [PMID 35271311, 35831314]; SF3B3 (BioGRID/HPRD) [PMID 11013263, 11500380, 12234937, 16055720, 22939629, 26344197 and 2 more]; SF3B4 (BioGRID/HPRD) [PMID 11500380, 12234937, 16055720, 22939629, 26344197, 35271311 and 1 more]; SF3B5 (BioGRID/HPRD) [PMID 12234937, 24981860, 35271311, 35831314]; SF3B6 (BioGRID/HPRD) [PMID 12234937, 35271311, 35831314]; SFPQ (BioGRID) [PMID 22939629]; SHMT2 (BioGRID) [PMID 24981860]; SIRT7 (BioGRID) [PMID 22586326]; SKIC8 (BioGRID) [PMID 35271311]; SLFN11 (BioGRID) [PMID 33863777]; SLU7 (BioGRID) [PMID 35831314].
SF3A1 interacts with SMAD3 (HPRD) [PMID 15527767]; SMARCA4 (BioGRID/HPRD) [PMID 11013263, 35831314]; SMARCB1 (BioGRID/HPRD) [PMID 11013263, 35831314]; SMARCC1 (BioGRID/HPRD) [PMID 11013263, 16055720, 26344197, 35831314]; SMARCC2 (BioGRID/HPRD) [PMID 11013263, 16055720, 26344197, 35831314]; SMARCE1 (HPRD) [PMID 16055720]; SMCHD1 (BioGRID) [PMID 24981860]; SMNDC1 (BioGRID/HPRD) [PMID 12234937, 33961781, 35271311, 35831314]; SMU1 (BioGRID) [PMID 35271311]; SMURF1 (BIND/BioGRID/HPRD) [PMID 15761153, 23184937]; SMYD2 (IntAct) [PMID 17353931]; SND1 (IntAct/BioGRID) [PMID 27173435]; SNIP1 (BioGRID) [PMID 30404004]; SNRNP200 (BioGRID) [PMID 22939629, 35271311, 35831314]; SNRNP27 (IntAct/BioGRID) [PMID 28514442]; SNRNP40 (BioGRID) [PMID 35271311, 37689310]; SNRNP70 (BioGRID) [PMID 35831314]; SNRPA (BioGRID) [PMID 22939629, 35271311, 35831314]; SNRPA1 (IntAct/BioGRID/HPRD) [PMID 12234937, 22939629, 24981860, 26186194, 26344197, 28514442 and 3 more]; SNRPB (BioGRID/HPRD) [PMID 12234937, 33961781, 35271311, 35831314]; SNRPB2 (IntAct/BioGRID/HPRD) [PMID 12234937, 22939629, 27173435, 33961781, 35271311, 35831314]; SNRPC (BioGRID) [PMID 35271311]; SNRPD1 (BioGRID/HPRD) [PMID 12234937, 22939629, 26344197, 35271311, 35831314]; SNRPD2 (BioGRID/HPRD) [PMID 12234937, 22939629, 35271311, 35831314]; SNRPD3 (BioGRID/HPRD) [PMID 12234937, 35831314].
SF3A1 interacts with SNRPE (IntAct/BioGRID/HPRD) [PMID 12234937, 28514442, 33961781, 35271311, 35831314]; SNRPF (IntAct/BioGRID) [PMID 28514442, 33961781, 35271311]; SNRPG (BioGRID/HPRD) [PMID 12234937, 28514442, 33961781]; SNRPGP15 (IntAct) [PMID 28514442]; SNRPN (IntAct/BioGRID) [PMID 28514442, 33961781]; SNW1 (IntAct/BioGRID) [PMID 20467437, 35271311, 35831314]; SON (BioGRID) [PMID 35271311]; SP1 (IntAct/HPRD) [PMID 10976766]; SRCAP (BioGRID) [PMID 35831314]; SRP54 (BioGRID) [PMID 22939629]; SRRM1 (BioGRID) [PMID 35271311]; SRRM2 (BioGRID) [PMID 22939629, 35271311]; SRRT (BioGRID) [PMID 35271311]; SRSF1 (BioGRID/HPRD) [PMID 12234937, 22939629, 35831314]; SRSF5 (BioGRID) [PMID 22939629]; SRSF7 (BioGRID) [PMID 22939629]; SRSF9 (BioGRID) [PMID 35271311]; SSBP1 (BioGRID) [PMID 22939629]; STAT5A (BioGRID) [PMID 33961781]; STK26 (BioGRID) [PMID 35831314]; SUGP1 (BioGRID) [PMID 35271311]; SUMO2 (BioGRID) [PMID 32786267]; SUPT16H (BioGRID) [PMID 22939629]; SUZ12 (BioGRID) [PMID 24457600]; SWSAP1 (IntAct) [PMID 31665741].
SF3A1 interacts with SYNCRIP (BioGRID) [PMID 35271311]; TAF15 (BioGRID) [PMID 29884807]; TAF4 (BioGRID) [PMID 24981860]; TCEA1 (BioGRID) [PMID 17643375]; TCERG1 (BioGRID) [PMID 15456888, 16055720, 35271311]; TCOF1 (IntAct/BioGRID) [PMID 30021884]; TEPSIN (IntAct/BioGRID) [PMID 26496610]; TFCP2L1 (HPRD) [PMID 15471945]; TFIP11 (BioGRID) [PMID 35831314]; THOC1 (BioGRID) [PMID 35271311]; THOC5 (BioGRID) [PMID 35271311]; THOC6 (BioGRID) [PMID 35271311]; THOC7 (BioGRID) [PMID 35271311]; THRAP3 (BioGRID) [PMID 22939629, 35271311]; TIPARP (BioGRID) [PMID 35439318]; TNFRSF10D (IntAct) [PMID 17353931]; TNNI3 (IntAct/BioGRID) [PMID 30021884]; TOX4 (BioGRID) [PMID 22939629]; TP53 (BioGRID) [PMID 32807901]; TPBG (BioGRID) [PMID 22939629]; TRA2A (BioGRID) [PMID 22939629]; TRA2B (BioGRID) [PMID 35271311, 35831314]; TRAP1 (IntAct/BioGRID/HPRD) [PMID 12234937, 27173435, 35831314]; TRIM21 (BioGRID) [PMID 24981860]; TRIM28 (BioGRID/HPRD) [PMID 11013263, 32068487, 35831314].
SF3A1 interacts with TRIM33 (BioGRID) [PMID 36261009]; TRIM50 (BioGRID) [PMID 28431233]; TRIM55 (BioGRID) [PMID 22939629]; TRIM67 (BioGRID) [PMID 36215168]; TRIP10 (BioGRID) [PMID 26344197]; TRMT112 (BioGRID) [PMID 22939629]; TRMT2A (IntAct/BioGRID) [PMID 28514442, 33961781]; TSKS (BioGRID) [PMID 22939629]; TTC33 (BioGRID) [PMID 35271311]; TXNL4A (BioGRID) [PMID 35271311]; U2AF1 (BioGRID) [PMID 22939629]; U2AF2 (BioGRID) [PMID 26641092, 35831314]; U2SURP (BioGRID/HPRD) [PMID 12234937, 24981860, 26344197, 35271311, 35831314]; UBE2N (IntAct/BioGRID) [PMID 27173435]; UFL1 (BioGRID) [PMID 32807901]; USP30 (IntAct/BioGRID) [PMID 19615732]; USP39 (BioGRID) [PMID 22939629, 35271311]; UTP14A (BioGRID) [PMID 22939629]; VASN (BioGRID) [PMID 22939629]; VDAC1 (IntAct) [PMID 17353931]; VHL (IntAct) [PMID 17353931]; VIRMA (BioGRID) [PMID 29507755]; VPS35 (IntAct) [PMID 24980502]; VRK2 (BioGRID) [PMID 35271311]; VTN (BioGRID) [PMID 22939629].
SF3A1 interacts with WBP4 (IntAct/BioGRID/HPRD) [PMID 16055720, 28838205]; WDR77 (IntAct/BioGRID) [PMID 22365833]; WDR82 (BioGRID) [PMID 35271311]; WIF1 (BioGRID) [PMID 33961781]; WWOX (IntAct/BioGRID) [PMID 16055720, 24550385]; XAB2 (BioGRID) [PMID 22939629, 26344197, 35271311]; XRCC3 (IntAct/BioGRID) [PMID 26496610]; XRCC6 (BioGRID) [PMID 30585729]; YES1 (IntAct/BioGRID) [PMID 31980649]; YLPM1 (BioGRID) [PMID 35271311]; ZBTB1 (BioGRID) [PMID 24657165]; ZBTB2 (BioGRID) [PMID 33301849]; ZC3H11A (BioGRID) [PMID 33961781, 35271311]; ZC3H14 (BioGRID) [PMID 35271311]; ZC3H18 (BioGRID) [PMID 22939629, 29298432, 35271311]; ZMAT2 (BioGRID) [PMID 35271311]; ZMAT3 (BioGRID) [PMID 26186194]; ZNF318 (BioGRID) [PMID 35271311]; ZNF326 (BioGRID) [PMID 22939629, 35271311]; ZNF607 (IntAct/BioGRID) [PMID 30021884]; ZNF830 (BioGRID) [PMID 26344197, 35271311]; ZRANB1 (BioGRID) [PMID 35944360]; ZRSR2 (IntAct/BioGRID) [PMID 26186194, 28514442, 33961781].
SF3A1 is in a complex with ACIN1 (CORUM) [PMID 12226669]; ALYREF (CORUM) [PMID 11991638, 12226669]; AQR (CORUM) [PMID 11991638, 12226669]; BCAS2 (CORUM) [PMID 12226669]; BUD13 (IntAct/CORUM) [PMID 12226669, 14681455, 30765414, 31744343]; BUD31 (CORUM) [PMID 12226669]; CACTIN (CORUM) [PMID 11991638, 12226669]; CD2BP2 (CORUM) [PMID 12226669]; CDC40 (CORUM) [PMID 11991638, 12226669]; CDC5L (CORUM) [PMID 11991638, 12226669]; CDK12 (CORUM) [PMID 12226669]; CFAP20 (CORUM) [PMID 12226669]; CHERP (CORUM) [PMID 12234937]; CIRBP (CORUM) [PMID 12226669]; CPSF6 (CORUM) [PMID 12226669]; CRNKL1 (CORUM) [PMID 11991638, 12226669]; CTNNBL1 (CORUM) [PMID 12226669]; CWC15 (CORUM) [PMID 11991638, 12226669]; CWC22 (CORUM) [PMID 11991638, 12226669]; CWC27 (CORUM) [PMID 11991638]; DDX17 (CORUM) [PMID 12226669]; DDX23 (CORUM) [PMID 11991638, 12226669]; DDX39B (CORUM) [PMID 12226669]; DDX3X (CORUM) [PMID 12226669]; DDX41 (CORUM) [PMID 11991638, 12226669].
SF3A1 is in a complex with DDX46 (IntAct/CORUM) [PMID 12226669, 12234937, 14681455, 30765414, 31744343]; DDX5 (CORUM) [PMID 11991638, 12226669]; DHX15 (CORUM) [PMID 12226669, 12234937]; DHX16 (CORUM) [PMID 12226669]; DHX35 (CORUM) [PMID 11991638]; DHX38 (CORUM) [PMID 11991638, 12226669]; DHX8 (CORUM) [PMID 11991638, 12226669]; DHX9 (CORUM) [PMID 12226669]; DNAJC8 (CORUM) [PMID 12226669, 12234937]; EFTUD2 (CORUM) [PMID 11991638, 12226669]; EIF4A3 (CORUM) [PMID 11991638, 12226669]; ESS2 (CORUM) [PMID 11991638, 12226669]; FRG1 (CORUM) [PMID 11991638]; GPATCH1 (CORUM) [PMID 11991638]; HDAC3 (CORUM) [PMID 11013263]; HMG20B (CORUM) [PMID 12234937]; HNRNPA1 (CORUM) [PMID 11991638]; HNRNPA2B1 (CORUM) [PMID 11991638]; HNRNPA3 (CORUM) [PMID 11991638]; HNRNPC (CORUM) [PMID 11991638]; HNRNPF (CORUM) [PMID 11991638]; HNRNPH1 (CORUM) [PMID 11991638]; HNRNPK (CORUM) [PMID 11991638]; HNRNPM (CORUM) [PMID 11991638]; HNRNPR (CORUM) [PMID 11991638].
SF3A1 is in a complex with HNRNPU (CORUM) [PMID 11991638]; HSPD1 (CORUM) [PMID 12234937]; HTATSF1 (IntAct/CORUM) [PMID 12226669, 14681455, 30765414, 31744343]; IGF2BP3 (CORUM) [PMID 12226669]; IK (CORUM) [PMID 12226669]; ISY1 (CORUM) [PMID 11991638, 12226669]; LSM2 (CORUM) [PMID 11991638, 12226669]; LSM3 (CORUM) [PMID 11991638, 12226669]; LSM4 (CORUM) [PMID 12226669]; LSM6 (CORUM) [PMID 12226669]; LSM7 (CORUM) [PMID 12226669]; LUC7L3 (CORUM) [PMID 12226669]; MAGOH (CORUM) [PMID 11991638, 12226669]; MFAP1 (CORUM) [PMID 12226669]; MOV10 (CORUM) [PMID 12226669]; MTREX (CORUM) [PMID 11991638, 12226669]; NCBP1 (CORUM) [PMID 12226669]; NCBP2 (CORUM) [PMID 12226669]; NCOR1 (CORUM) [PMID 11013263]; NUDT21 (CORUM) [PMID 12226669]; PABPC1 (CORUM) [PMID 11991638, 12226669]; PAXBP1 (CORUM) [PMID 12226669]; PHF5A (IntAct/CORUM) [PMID 12234937, 14681455, 30765414, 31744343]; PLRG1 (CORUM) [PMID 11991638, 12226669]; PNN (CORUM) [PMID 11991638].
SF3A1 is in a complex with PPIE (CORUM) [PMID 11991638, 12226669]; PPIH (CORUM) [PMID 12226669]; PPIL1 (CORUM) [PMID 11991638, 12226669]; PPIL2 (CORUM) [PMID 12226669]; PPIL3 (CORUM) [PMID 11991638, 12226669]; PPM1G (CORUM) [PMID 12226669]; PPWD1 (CORUM) [PMID 11991638, 12226669]; PRP4K (CORUM) [PMID 11991638, 12226669]; PRPF18 (CORUM) [PMID 12226669]; PRPF19 (CORUM) [PMID 11991638, 12226669]; PRPF3 (CORUM) [PMID 12226669]; PRPF31 (CORUM) [PMID 12226669]; PRPF4 (CORUM) [PMID 12226669]; PRPF40A (CORUM) [PMID 12226669]; PRPF6 (CORUM) [PMID 11991638, 12226669]; PRPF8 (CORUM) [PMID 11991638, 12226669]; PUF60 (CORUM) [PMID 12226669, 12234937]; RALY (CORUM) [PMID 11991638]; RBM15 (CORUM) [PMID 12226669]; RBM17 (CORUM) [PMID 12226669, 12234937]; RBM22 (CORUM) [PMID 11991638, 12226669]; RBM25 (CORUM) [PMID 12226669]; RBM39 (CORUM) [PMID 12226669]; RBM8A (CORUM) [PMID 11991638, 12226669]; RBMX (CORUM) [PMID 11991638].
SF3A1 is in a complex with RBMX2 (IntAct) [PMID 14681455, 30765414, 31744343]; RNPS1 (CORUM) [PMID 12226669]; SART1 (CORUM) [PMID 11991638, 12226669]; SF1 (CORUM) [PMID 12226669]; SF3A2 (IntAct/CORUM) [PMID 10882114, 11533230, 11991638, 12226669, 12234937, 14681455 and 3 more]; SF3A3 (IntAct/CORUM) [PMID 10882114, 11533230, 11991638, 12226669, 12234937, 14681455 and 3 more]; SF3B1 (IntAct/CORUM) [PMID 11991638, 12226669, 12234937, 14681455, 30765414, 31744343]; SF3B2 (IntAct/CORUM) [PMID 11991638, 12226669, 12234937, 14681455, 30765414, 31744343]; SF3B3 (IntAct/CORUM) [PMID 11013263, 11991638, 12226669, 12234937, 14681455, 30765414 and 1 more]; SF3B4 (IntAct/CORUM) [PMID 12226669, 12234937, 14681455, 30765414, 31744343]; SF3B5 (IntAct/CORUM) [PMID 12234937, 14681455, 30765414, 31744343]; SF3B6 (IntAct/CORUM) [PMID 12226669, 12234937, 14681455, 30765414, 31744343]; SLU7 (CORUM) [PMID 11991638, 12226669]; SMARCA4 (CORUM) [PMID 11013263]; SMARCB1 (CORUM) [PMID 11013263]; SMARCC1 (CORUM) [PMID 11013263]; SMARCC2 (CORUM) [PMID 11013263]; SMNDC1 (CORUM) [PMID 12226669, 12234937]; SMU1 (CORUM) [PMID 12226669]; SNIP1 (IntAct) [PMID 14681455, 30765414, 31744343]; SNRNP200 (CORUM) [PMID 11991638, 12226669]; SNRNP27 (CORUM) [PMID 12226669]; SNRNP40 (CORUM) [PMID 11991638, 12226669]; SNRNP70 (CORUM) [PMID 12226669]; SNRPA (CORUM) [PMID 12226669].
SF3A1 is in a complex with SNRPA1 (IntAct/CORUM) [PMID 11991638, 12226669, 12234937, 14681455, 30765414, 31744343]; SNRPB (IntAct/CORUM) [PMID 11991638, 12226669, 12234937, 14681455, 30765414, 31744343]; SNRPB2 (IntAct/CORUM) [PMID 11991638, 12226669, 12234937, 14681455, 30765414, 31744343]; SNRPC (CORUM) [PMID 12226669]; SNRPD1 (IntAct/CORUM) [PMID 11991638, 12226669, 12234937, 14681455, 30765414, 31744343]; SNRPD2 (IntAct/CORUM) [PMID 11991638, 12226669, 12234937, 14681455, 30765414, 31744343]; SNRPD3 (IntAct/CORUM) [PMID 11991638, 12226669, 12234937, 14681455, 30765414, 31744343]; SNRPE (IntAct/CORUM) [PMID 11991638, 12226669, 12234937, 14681455, 30765414, 31744343]; SNRPF (IntAct/CORUM) [PMID 11991638, 12226669, 12234937, 14681455, 30765414, 31744343]; SNRPG (IntAct/CORUM) [PMID 11991638, 12226669, 12234937, 14681455, 30765414, 31744343]; SNU13 (CORUM) [PMID 12226669]; SNW1 (CORUM) [PMID 11991638, 12226669]; SPEN (CORUM) [PMID 12226669]; SRCAP (CORUM) [PMID 11013263]; SRRM1 (CORUM) [PMID 11991638, 12226669]; SRRM2 (CORUM) [PMID 11991638, 12226669]; SRRT (CORUM) [PMID 12226669]; SRSF1 (CORUM) [PMID 11991638, 12226669, 12234937]; SRSF11 (CORUM) [PMID 12226669]; SRSF2 (CORUM) [PMID 12226669]; SRSF3 (CORUM) [PMID 12226669]; SRSF4 (CORUM) [PMID 12226669]; SRSF5 (CORUM) [PMID 12226669]; SRSF6 (CORUM) [PMID 12226669]; SRSF7 (CORUM) [PMID 12226669].
SF3A1 is in a complex with SRSF9 (CORUM) [PMID 12226669]; SYF2 (CORUM) [PMID 11991638, 12226669]; SYNCRIP (CORUM) [PMID 11991638]; TCERG1 (CORUM) [PMID 12226669]; TFIP11 (CORUM) [PMID 11991638, 12226669]; THOC1 (CORUM) [PMID 12226669]; THOC2 (CORUM) [PMID 12226669]; THOC3 (CORUM) [PMID 12226669]; THOC5 (CORUM) [PMID 12226669]; THOC6 (CORUM) [PMID 12226669]; THOC7 (CORUM) [PMID 12226669]; TRA2B (CORUM) [PMID 12226669]; TRAP1 (CORUM) [PMID 12234937]; TRIM28 (CORUM) [PMID 11013263]; TRIR (CORUM) [PMID 12226669]; TXNL4A (CORUM) [PMID 12226669]; U2AF1 (CORUM) [PMID 11991638, 12226669, 12234937]; U2AF2 (CORUM) [PMID 12226669, 12234937]; U2SURP (CORUM) [PMID 12226669, 12234937]; USP39 (CORUM) [PMID 12226669]; VIRMA (CORUM) [PMID 12226669]; WBP11 (CORUM) [PMID 12226669]; WDR83 (CORUM) [PMID 11991638]; WTAP (CORUM) [PMID 12226669]; XAB2 (CORUM) [PMID 11991638, 12226669].
SF3A1 is in a complex with ZCCHC8 (CORUM) [PMID 11991638]; ZNF207 (CORUM) [PMID 12226669].